Organism: Mus musculus
Source: Gene Ontology annotations
Aspect: biological process
Evidence codes: ISO sequence orthology

Genes annotated directly (1):
- Agt (angiotensinogen): involved in, ISO

Further genes annotated to more specific terms (33):
Tmem119, Inpp5d, Cldn18, Gpr137, Cyp19a1, Abr, Tnfrsf11b, Ubash3b, Gpr137b, Dusp18, Fshr, Ypel4, Kiss1, Pparg, Abi3bp, Calca, Grem1, Ager, Bcr, Sfrp1, Vegfa, Cd38, Hamp, Cst3, Cartpt,
P2rx7, Ceacam1, Kiss1r, Iapp, Csk, Gata4, Cd24a, Il6

GO term: negative regulation of tissue remodeling
Any process that stops, prevents, or reduces the frequency, rate, or extent of tissue remodeling.
Identifier: GO:0034104
Synonyms: negative regulation of tissue remodelling
Parent terms: is a regulation of tissue remodeling; is a negative regulation of multicellular organismal process
Regulates: negatively regulates tissue remodeling
Child terms with annotated genes: negative regulation of erythrocyte clearance (2); negative regulation of bone remodeling (24); negative regulation of blood vessel remodeling (3); negative regulation of connective tissue replacement (4)
